abnormal dendritic spine density
Mus musculus, Mouse Genome Informatics, Mammalian Phenotype annotations of single-gene genotypes

any anomaly in the number of dendritic spines in a given cross-sectional area of a dendrite

Identifier: MP:0020506
Parent terms: is a abnormal dendritic spine morphology
Child terms with annotated genes: increased dendritic spine density (9); decreased dendritic spine density (47)

Genes whose perturbation gives this phenotype (1):
- Rem2 (rad and gem related GTP binding protein 2): Rem2<tm1a(EUCOMM)Hmgu>/Rem2<tm1a(EUCOMM)Hmgu> PMID:29809135

Further genes annotated to more specific terms (55):
- Mir501 (microRNA 501)
- Nedd9 (neural precursor cell expressed, developmentally down-regulated gene 9)
- Supt16 (SPT16, facilitates chromatin remodeling subunit)
- Kif21b (kinesin family member 21B)
- Tafa5 (TAFA chemokine like family member 5)
- Zfp804a (zinc finger protein 804A)
- Caln1 (calneuron 1)
- Ube3b (ubiquitin protein ligase E3B)
- Git1 (GIT ArfGAP 1)
- Nexmif (neurite extension and migration factor)
- Elp2 (elongator acetyltransferase complex subunit 2)
- Gpr88 (G-protein coupled receptor 88)
- Tspan7 (tetraspanin 7)
- Shank3 (SH3 and multiple ankyrin repeat domains 3)
- Pogz (pogo transposable element with ZNF domain)
- Prss12 (serine protease 12 neurotrypsin (motopsin))
- Kctd13 (potassium channel tetramerisation domain containing 13)
- Otud7a (OTU domain containing 7A)
- Nsmf (NMDA receptor synaptonuclear signaling and neuronal migration factor)
- Lrrtm3 (leucine rich repeat transmembrane neuronal 3)
- Gpr158 (G protein-coupled receptor 158)
- Rab39b (RAB39B, member RAS oncogene family)
- Rbfox3 (RNA binding protein, fox-1 homolog (C. elegans) 3)
- Dnajc30 (DnaJ heat shock protein family (Hsp40) member C30)
- Slc39a8 (solute carrier family 39 (metal ion transporter), member 8)
- Upf3b (UPF3 regulator of nonsense transcripts homolog B (yeast))
- Bbs5 (Bardet-Biedl syndrome 5)
- Grn (granulin)
- Jade2 (jade family PHD finger 2)
- Csmd3 (CUB and Sushi multiple domains 3)
- Susd4 (sushi domain containing 4)
- Fmr1 (fragile X messenger ribonucleoprotein 1)
- Grin2b (glutamate receptor, ionotropic, NMDA2B (epsilon 2))
- Bbs4 (Bardet-Biedl syndrome 4)
- Adap1 (ArfGAP with dual PH domains 1)
- Dipk1c (divergent protein kinase domain 1C)
- Arf4 (ARF GTPase 4)
- Foxo6 (forkhead box O6)
- Adnp (activity-dependent neuroprotective protein)
- Atp9a (ATPase, class II, type 9A)
- Tmem59 (transmembrane protein 59)
- Kdm5c (lysine demethylase 5C)
- Dlgap2 (DLG associated protein 2)
- Kansl1 (KAT8 regulatory NSL complex subunit 1)
- Vrk3 (vaccinia related kinase 3)
- Setd1a (SET domain containing 1A)
- Ythdf1 (YTH N6-methyladenosine RNA binding protein 1)
- Fgf13 (fibroblast growth factor 13)
- Ftsj1 (FtsJ RNA 2'-O-methyltransferase 1)
- Smc3 (structural maintenance of chromosomes 3)
- Trap1 (TNF receptor-associated protein 1)
- Myt1l (myelin transcription factor 1-like)
- Bbs1 (Bardet-Biedl syndrome 1)
- Pak2 (p21 (RAC1) activated kinase 2)
- Ppara (peroxisome proliferator activated receptor alpha)
